# organellar large ribosomal subunit

Organism: Homo sapiens
Source: Harmonizome dataset GO Cellular Component Annotations
Set type: cellular component
Association: gene-cellular component associations from curated gene annotations
Measurement: association by literature curation

The larger of the two subunits of an organellar ribosome. Two sites on the ribosomal large subunit are involved in translation: the aminoacyl site (A site) and peptidyl site (P site). (Gene Ontology, GO_0000315)

Genes (22):
MRPL17, NSUN4, MRPL51, MRPL10, MTERF4, MRPL12, MRPL16, MRPL49, MRPL36, MRPL58, MRPL41, MRPL15, MRPL13, MRPL55, MPV17L2, MRPL3, MRPL27, MRPS24, MRPL23, MRPL47, MRPL33, MRPL52

Link: http://amigo.geneontology.org/amigo/term/GO:0000315
